ankyrin
Homo sapiens, Harmonizome dataset GeneRIF Biological Term Annotations

Set type: biological term
Association: gene-biological term associations from literature-supported statements describing functions of genes
Measurement: association by literature curation

Genes (64):
- RBPJ (recombination signal binding protein for immunoglobulin kappa J region)
- ADAP1 (ArfGAP with dual PH domains 1)
- TRPV3 (transient receptor potential cation channel subfamily V member 3)
- ANKRD17 (ankyrin repeat domain 17)
- INVS (inversin)
- TNKS2 (tankyrase 2)
- HIF1A (hypoxia inducible factor 1 subunit alpha)
- TRPA1 (transient receptor potential cation channel subfamily A member 1)
- SPTB (spectrin beta, erythrocytic)
- EPB42 (erythrocyte membrane protein band 4.2)
- ATP1A1 (ATPase Na+/K+ transporting subunit alpha 1)
- TEX14 (testis expressed 14, intercellular bridge forming factor)
- ANK2 (ankyrin 2)
- ITPR1 (inositol 1,4,5-trisphosphate receptor type 1)
- KANK2 (KN motif and ankyrin repeat domains 2)
- RNASEL (ribonuclease L)
- IRS3P (insulin receptor substrate 3, pseudogene)
- OSTF1 (osteoclast stimulating factor 1)
- ANKRD42 (ankyrin repeat domain 42)
- TNKS (tankyrase)
- ANK1 (ankyrin 1)
- MYC (MYC proto-oncogene, bHLH transcription factor)
- CDKN2A (cyclin dependent kinase inhibitor 2A)
- KIDINS220 (kinase D interacting substrate 220)
- INHBA (inhibin subunit beta A)
- TRPV1 (transient receptor potential cation channel subfamily V member 1)
- MIR146B (microRNA 146b)
- SHANK3 (SH3 and multiple ankyrin repeat domains 3)
- TERF1 (telomeric repeat binding factor 1)
- DRD2 (dopamine receptor D2)
- NFKBIA (NFKB inhibitor alpha)
- EGFR (epidermal growth factor receptor)
- ACBD6 (acyl-CoA binding domain containing 6)
- TP73 (tumor protein p73)
- EPHA2 (EPH receptor A2)
- ANKS1A (ankyrin repeat and sterile alpha motif domain containing 1A)
- TRPV4 (transient receptor potential cation channel subfamily V member 4)
- CHL1 (cell adhesion molecule L1 like)
- NFKB1 (nuclear factor kappa B subunit 1)
- COMT (catechol-O-methyltransferase)
- BCL3 (BCL3 transcription coactivator)
- LRP2BP (LRP2 binding protein)
- NOTCH1 (notch receptor 1)
- KANK1 (KN motif and ankyrin repeat domains 1)
- ZDHHC17 (zDHHC palmitoyltransferase 17)
- L1CAM (L1 cell adhesion molecule)
- YY1 (YY1 transcription factor)
- ASB9 (ankyrin repeat and SOCS box containing 9)
- MIR141 (microRNA 141)
- SP1 (Sp1 transcription factor)
- IKBKG (inhibitor of nuclear factor kappa B kinase regulatory subunit gamma)
- LRRK2 (leucine rich repeat kinase 2)
- BARD1 (BRCA1 associated RING domain 1)
- PPP1R13L (protein phosphatase 1 regulatory subunit 13 like)
- ERBB2 (erb-b2 receptor tyrosine kinase 2)
- RIGI (RNA sensor RIG-I)
- SLC4A1 (solute carrier family 4 member 1 (Diego blood group))
- EHMT1 (euchromatic histone lysine methyltransferase 1)
- ANKRD1 (ankyrin repeat domain 1)
- MAML1 (mastermind like transcriptional coactivator 1)
- CDH1 (cadherin 1)
- HIF1AN (hypoxia inducible factor 1 subunit alpha inhibitor)
- ANK3 (ankyrin 3)
- OBSCN (obscurin, cytoskeletal calmodulin and titin-interacting RhoGEF)
